Organism: Homo sapiens
Source: CellMarker 2.0
Tissue: Cerebrospinal fluid
Condition: normal

Marker genes (2):
- THY1 (Thy-1 cell surface antigen): reported as CD90; review (PMID 33277427)
- Smooth muscle α-2 actin: review (PMID 33277427)

Cell type: Mesenchymal cell, Cerebrospinal fluid
Cell Ontology: CL:0008019
Papers: Mesenchymal stem cell-derived neural progenitors in progressive MS: Two-year follow-up of a phase I study. Neurology(R) neuroimmunology & neuroinflammation 2020 (PMID 33277427)
